Organism: Homo sapiens
Source: DisGeNET, all sources
Class: Disease or Syndrome

Score 0.1 to 0.3 (1):
LHB

Score below 0.1, mostly text-mined (5):
- BMP7 (bone morphogenetic protein 7)
- GALNT3 (polypeptide N-acetylgalactosaminyltransferase 3)
- KRT18 (keratin 18)
- PTEN (phosphatase and tensin homolog)
- BRD2 (bromodomain containing 2)

Disease: Testicular Microlithiasis
UMLS: C1864873
